Organism: Mus musculus
Source: miEAA, GO Annotations indirect mature

microRNAs (3):
- mmu-miR-758-3p
- mmu-miR-362-5p
- mmu-miR-136-5p

microRNA set: 2-methylacyl-CoA dehydrogenase activity (GO:0003853)
